Relations of Homo sapiens TUG1 in MSigDB transcription factor motif sets, through Pathway Commons

TUG1 has its expression controlled by ARNT; ATF4; CUX1; E2F1; EGR1; EGR2; EGR3; EGR4; ESR1; FOXA1; FOXO4; FOXQ1; IRF1; MAZ; MECOM; MYB; MYC; MYOD1; NF1; NKX2-1; NR1H4; PAX2; PCBP1; REPIN1; SOX5.
TUG1 has its expression controlled by SP1; SREBF1; STAT5A; STAT6; YY1; ZEB1; ZIC1.